# Abnormal Intestinal Lipid Absorption MP:0005342

Organism: Mus musculus
Source: Enrichr library MGI Mammalian Phenotype Level 4 2024
Set type: genes associated with a phenotype
Resource: http://www.informatics.jax.org/

Genes (15):
- Alppl2 (alkaline phosphatase, placental-like 2)
- C3 (complement component 3)
- Cel (carboxyl ester lipase)
- Clock (clock circadian regulator)
- Mogat2 (monoacylglycerol O-acyltransferase 2)
- Muc1 (mucin 1, transmembrane)
- Pitpna (phosphatidylinositol transfer protein, alpha)
- Pla2g1b (phospholipase A2, group IB, pancreas)
- Plagl2 (pleiomorphic adenoma gene-like 2)
- Pnlip (pancreatic lipase)
- Pnliprp2 (pancreatic lipase-related protein 2)
- Sar1b (secretion associated Ras related GTPase 1B)
- Cd36 (CD36 molecule)
- Slc10a2 (solute carrier family 10, member 2)
- Tm6sf2 (transmembrane 6 superfamily member 2)
